Organism: Mus musculus
Source: singleCellBase
Tissue: Spleen

Markers, PMID 32929273 (4):
- Gad1 (glutamate decarboxylase 1)
- Gad2 (glutamic acid decarboxylase 2)
- Slc17a6 (solute carrier family 17 (sodium-dependent inorganic phosphate cotransporter), member 6)
- Slc17a7 (solute carrier family 17 (sodium-dependent inorganic phosphate cotransporter), member 7)

Cell type: Neural cells, Spleen
Subtypes: Gabaergic neurons
Papers: Meningeal gammadelta T cells regulate anxiety-like behavior via IL-17a signaling in neurons
